Organism: Homo sapiens
Source: miEAA, GO Annotations indirect mature

microRNAs (18):
- hsa-miR-218-5p
- hsa-miR-6737-5p
- hsa-miR-342-3p
- hsa-miR-124-3p
- hsa-miR-6747-5p
- hsa-miR-329-3p
- hsa-miR-8485
- hsa-miR-4664-5p
- hsa-miR-342-5p
- hsa-miR-4651
- hsa-miR-6812-5p
- hsa-miR-26b-5p
- hsa-miR-375-3p
- hsa-miR-6819-5p
- hsa-miR-377-3p
- hsa-miR-362-3p
- hsa-miR-608
- hsa-miR-7155-5p

microRNA set: CRLF-CLCF1 complex (GO:0097058)
